Erectile dysfunction
Homo sapiens, DisGeNET, all sources

UMLS: C0242350
Class: Disease or Syndrome

Score 0.3 or more (11):
NOS3, EDN1, BCL2, BCL2L1, EDNRA, VEGFA, SHBG, PRL, VIP, PDE5A, GRIN3A

Score 0.1 to 0.3 (84):
- NOS1 (nitric oxide synthase 1)
- IL6 (interleukin 6)
- NOS2 (nitric oxide synthase 2)
- TNF (tumor necrosis factor)
- AKT1 (AKT serine/threonine kinase 1)
- GJA1 (gap junction protein alpha 1)
- GRK2 (G protein-coupled receptor kinase 2)
- AGT (angiotensinogen)
- CASP3 (caspase 3)
- IGFBP3 (insulin like growth factor binding protein 3)
- TGFB1 (transforming growth factor beta 1)
- DYNLL1 (dynein light chain LC8-type 1)
- AGER (advanced glycosylation end-product specific receptor)
- BAD (BCL2 associated agonist of cell death)
- BAX (BCL2 associated X, apoptosis regulator)
- CCND1 (cyclin D1)
- CCND2 (cyclin D2)
- CFL1 (cofilin 1)
- CNR1 (cannabinoid receptor 1)
- FABP4 (fatty acid binding protein 4)
- KDR (kinase insert domain receptor)
- MCAM (melanoma cell adhesion molecule)
- P2RY1 (purinergic receptor P2Y1)
- P2RY2 (purinergic receptor P2Y2)
- PRKG1 (protein kinase cGMP-dependent 1)
- HDAC3 (histone deacetylase 3)
- SIRT1 (sirtuin 1)
- FSHR (follicle stimulating hormone receptor)
- ABCD1 (ATP binding cassette subfamily D member 1)
- BMP2 (bone morphogenetic protein 2)
- CDH13 (cadherin 13)
- ACE (angiotensin I converting enzyme)
- DUSP6 (dual specificity phosphatase 6)
- FGF8 (fibroblast growth factor 8)
- FGFR1 (fibroblast growth factor receptor 1)
- FMR1 (fragile X messenger ribonucleoprotein 1)
- GNRH1 (gonadotropin releasing hormone 1)
- GNRHR (gonadotropin releasing hormone receptor)
- GUCY1A1 (guanylate cyclase 1 soluble subunit alpha 1)
- HEXB (hexosaminidase subunit beta)
- HFE (homeostatic iron regulator)
- IRF8 (interferon regulatory factor 8)
- IRF4 (interferon regulatory factor 4)
- ANOS1 (anosmin 1)
- KISS1 (KiSS-1 metastasis suppressor)
- LMNB1 (lamin B1)
- MATN2 (matrilin 2)
- MEN1 (menin 1)
- NF2 (NF2, moesin-ezrin-radixin like (MERLIN) tumor suppressor)
- PDGFB (platelet derived growth factor subunit B)
- PTGFRN (prostaglandin F2 receptor inhibitor)
- ATXN8OS (ATXN8 opposite strand lncRNA)
- SMARCB1 (SWI/SNF related BAF chromatin remodeling complex subunit B1)
- TAC3 (tachykinin precursor 3)
- TACR3 (tachykinin receptor 3)
- TFR2 (transferrin receptor 2)
- TTR (transthyretin)
- FGF17 (fibroblast growth factor 17)
- CACNA1G (calcium voltage-gated channel subunit alpha1 G)
- AIP (AHR interacting HSP90 co-chaperone)
- HS6ST1 (heparan sulfate 6-O-sulfotransferase 1)
- SP140 (SP140 nuclear body protein)
- NSMF (NMDA receptor synaptonuclear signaling and neuronal migration factor)
- SACS (sacsin molecular chaperone)
- COQ2 (coenzyme Q2, polyprenyltransferase)
- SLC40A1 (solute carrier family 40 member 1)
- SUFU (SUFU negative regulator of hedgehog signaling)
- ACOXL (acyl-CoA oxidase like)
- CHD7 (chromodomain helicase DNA binding protein 7)
- WDR11 (WD repeat domain 11)
- TTC7A (tetratricopeptide repeat domain 7A)
- GRAMD1B (GRAM domain containing 1B)
- HAMP (hepcidin antimicrobial peptide)
- PROK2 (prokineticin 2)
- CDH23 (cadherin related 23)
- SPRY4 (sprouty RTK signaling antagonist 4)
- GPR101 (G protein-coupled receptor 101)
- KISS1R (KISS1 receptor)
- PROKR2 (prokineticin receptor 2)
- DRAIC (downregulated RNA in cancer, inhibitor of cell invasion and migration)
- HJV (hemojuvelin BMP co-receptor)
- SLC5A12 (solute carrier family 5 member 12)
- MIR4435-2HG (MIR4435-2 host gene)
- ATXN8 (ataxin 8)

Score below 0.1, mostly text-mined (161):
CRP, ARG2, GNB3, IGF1, ALDH7A1, BDNF, DECR1, NGF, ROCK1, TLR4, ROCK2, ADRB3, ALB, AR, PTK2B, FGF2, GPT, LOX, MTHFR, NFE2L2, NECTIN1, CXCL12, SHH, TERT, ADIPOQ,
MYOCD, TWIST2, MIAT, ACHE, ACTB, ADRA1A, AHSG, ALCAM, AMBP, ANGPT1, ANGPT2, KLK3, ARG1, ATM, BGLAP, VPS51, CAMP, CASP1, CD37, CD40, CDH5, CFTR, COMP, CYP19A1, DRD2,
DRD4, EGF, ELK3, ENG, ENO2, EPO, FLNA, FSHMD1A, GABPA, MSTN, GH1, CXCR3, GUCY1B1, HMGCS2, IL7R, ILK, KCNMA1, KLK1, KRT7, LBP, LEP, LIMK1, LIMK2, LPL, MBP,
MT-CO2, MYD88, NEUROD1, NPR1, OCA2, OXTR, PAEP, PCYT1A, PDE3A, SERPINF1, PIK3CA, PIK3CB, PIK3CD, PIK3CG, PITX3, POMC, PON1, MAPK8, PSMB9, PTAFR, PTX3, RAC1, REG1A, ROS1, S100A1,
S100A8, SDC1, SIM1, SLC2A1, SLC5A2, SOAT1, SRC, TAL1, THPO, TNNI3, TYRP1, VHL, VWF, TP63, PEA15, MBTPS1, CES2, SELENBP1, MSC, S1PR2, TBPL1, CLOCK, WASF2, ABCC4, NUS1P3,
ESM1, CIT, MLXIP, NT5C2, DDAH2, DDAH1, PLA2G15, PART1, SMR3A, DKK3, DKK2, MYLIP, SCLY, CCHCR1, DDIT4, MEG3, ACSS2, PNPLA2, OPRPN, TRPM8, COA8, MCHR2, NT5C1A, EBPL, ACCS,
NUS1, MARCHF8, IL27, PCSK9, MIR141, MIR146A, MIR155, MIR200A, MIR205, MIR328, CERNA3
